Organism: Macaca mulatta
Source: Gene Ontology annotations
Aspect: molecular function
Evidence codes: IBA biological aspect of ancestor; IEA electronic annotation

Genes annotated directly (1):
- GUF1 (GTP binding elongation factor GUF1): enables, IBA

Genes annotated directly: enables, IEA (4):
- OXA1L
- TACO1 (translational activator of cytochrome c oxidase I)
- TMEM223 (transmembrane protein 223)
- UQCC5 (ubiquinol-cytochrome c reductase complex assembly factor 5)

Further genes annotated to more specific terms (6):
MALSU1, MTG2, MTERF4, MRM2, GTPBP10, MPV17L2

GO term: mitochondrial ribosome binding
Binding to a mitochondrial ribosome.
Identifier: GO:0097177
Parent terms: is a ribosome binding
Child terms with annotated genes: mitochondrial large ribosomal subunit binding (6)
